Cell type: Fibroblast, Ovary
Species: Homo sapiens
Database: CellMarker 2.0
Cell Ontology: CL:0000057
Papers: High-grade serous tubo-ovarian cancer refined with single-cell RNA sequencing: specific cell subtypes influence survival and determine molecular subtype classification. Genome medicine 2021 (PMID 34238352)
Tissue: Ovary
Condition: normal

Marker genes (5):
- DCN (decorin): experiment (PMID 34238352)
- POSTN (periostin): experiment (PMID 34238352)
- COL1A2 (collagen type I alpha 2 chain): experiment (PMID 34238352)
- BGN (biglycan): experiment (PMID 34238352)
- COL1A1 (collagen type I alpha 1 chain): experiment (PMID 34238352)
